Organism: Rattus norvegicus
Source: Gene Ontology annotations
Aspect: biological process
Evidence codes: IEA electronic annotation; ISO sequence orthology

Genes annotated directly (1):
- G2e3 (G2/M-phase specific E3 ubiquitin protein ligase): involved in, IEA; ISO

GO term: protein localization to condensed nuclear chromosome
A process in which a protein is transported to, or maintained in, a location within a condensed nuclear chromosome.
Identifier: GO:1903084
Synonyms: protein localisation in condensed nuclear chromosome; protein localisation to condensed nuclear chromosome; protein localization in condensed nuclear chromosome
Parent terms: is a protein localization to nucleus; is a protein localization to condensed chromosome
